layer 5 of FCx
Mus musculus, Enrichr library Allen Brain Atlas

Set type: genes expressed above or below the brain average in a brain structure
Resource: http://www.brain-map.org/

Up-regulated or higher (301):
Spire1, KIAA1244, Nubp1, Hkdc1, Hmmr, Meis3, Bpnt1, Ube2d1, Map3k10, Trak2, Zfp661, Wdr12, Creg2, Msl3, Fat3, Hcfc2, Opcml, Pkn1, ZNF839, Atg4c, Dact2, Faf2, Cggbp1, Atp1a1, Leng9,
Clspn, Mras, D130043K22Rik, Tnfrsf11a, Satb2, Tmem45a, Atp2a2, Adamts9, Cyfip2, ZNF43, KIAA1549L, Atoh8, Wwc1, C11ORF57, Dpy19l1, Plpp7, Polr3h, Gnl2, Zmat2, Ppid, Klhl20, Dnmbp, Snx13, Stard8, Phactr3,
Grk6, Cdk1, Tjp1, Abcd1, Rapgef1, Prickle1, Sft2d1, Bdkrb1, Oscp1, Ube2e1, Gadl1, Rnf114, Rab39b, Abhd14a, Tmem11, Oxa1l, Dpp9, Akap6, Ptrh1, Ppfia3, Tnnc1, Apbb3, Arfgef1, Doc2a, Rnf8,
Lasp1, Tada3, Wnt10a, Cadm2, Tecpr2, Mical3, Ctnna2, Amigo1, Bmf, Adam10, Pclo, Evi5, Ephb6, Crkl, Nectin1, Ttll11, Nt5c, Wsb2, Tor1aip2, Hgf, Kdm1a, Pmpca, Kcnb2, Adnp, Mrpl48,
Tsn, Ndufc2, Nectin3, Myl4, Ttc7, Vmp1, Dnajc13, Dr1, Sel1l, Vapa, Zfp647, Cdk2ap2, Hddc3, Gbp5, Gfra2, Dyrk1a, Usp14, Echdc1, C15ORF40, Vmo1, Zfp143, Melk, Marchf5, Tex28, Oip5,
Hes1, Ppp2cb, Rock1, Frzb, Zfp637, Ulk3, Dnase1l2, Pcdha6, Raph1, Adam15, Naa25, Sgsm3, Pak5, Stap1, Slc30a10, Prex1, Wdr4, Htr2a, Cdk13, Cpsf1, Tmem63c, Cdipt, Baz2a, Myrip, Ly6e,
Sag, Rbm18, Sec24c, C12ORF45, Smyd3, Agbl4, Mbd5, Egr4, Xpnpep1, Fam3c, Bcas2, Chst7, Ctdp1, Ltk, Fgfr1op2, Tor2a, H1f3, Ppme1, Shisa5, Ppp2r2c, Slitrk5, Cyb561d1, Tmed9, LOC100129361, Cdh10,
Pnlip, Usp12, Arfip2, Wdr26, Eif2b5, Capn5, Slc10a2, Fubp3, Med11, Hes5, Kcnh7, Kcna6, Actr8, Nlgn1, Cacna1b, Ppm1l, Bsn, Htatip2, Tmem121, Nudt18, Ensa, Il1rapl2, Pef1, Fam117b, Psmb6,
Tubgcp6, Cdyl2, Esco1, Cacnb4, Egfl7, Flrt1, Irgq, Ift74, Golm2, Cdh12, Slpi, St6gal2, Smpd1, Kif5c, Atrx, Rexo1, Adgrf1, Capzb, Ubxn6, Ncbp2, Gspt2, Insm2, Tyrobp, Sh3bgrl3, Cnga1,
C15ORF39, Fbxl2, Hoxc12, C17ORF96, Poldip2, Sec11a, Ptbp1, Sytl2, Dusp3, C17ORF59, Wdr48, Oxsm, Aco1, Arl16, Thap4, Neu1, Yipf1, Usp34, Mbip, C7ORF26, Secisbp2l, Ppm1k, Svop, Arpp19, Chmp4c,
Pdlim7, Kat2a, Tmeff1, Hspbp1, Zfp771, Grm3, Asb7, Snw1, Tmem14a, Ndufa2, Cask, Fhod3, Srpx, Uxs1, Kcnq5, Dpp3, Sart3, Hgs, Gins1, Ralbp1, Susd5, C19ORF68, Tmem64, Rxrg, Cdc26,
Mettl9, Arhgap32, Wipi2, Tnr, Nol4, Afap1l1, Mapk10, Tmem175, KIAA1715, Hdlbp, Myo18a, Gnl1, Pir, Cyrib, Ptn, Pld4, Gipc1, Klk9, Slfn5, Tspan11, Acvr1b, Atxn7l3b, Ntm, Cpne8, Slc9a9,
Nanos1

Down-regulated or lower (300):
Peg10, Isoc1, Mki67, Ppox, Hspb8, Tmem106c, Rcan3, Cd63, Tppp3, Znhit6, Clca1, Vim, Pdk4, Cav1, Pofut2, Inpp4b, Lat, Otp, Ctps1, Gatm, Gpr108, Sdc4, Cd74, Nutf2, Grb10,
Lmbr1l, Sparc, Serping1, Ret, Lmo1, Slc2a5, Btd, Etfrf1, Atp11a, C1ql2, Slc43a1, Dsg3, Plekhh1, Os9, Tspan2, Vpreb3, Htr2c, Prrx2, Chst2, Anxa2, Sema3b, Gmps, Vav1, Tbrg4, Pipox,
Ngb, KIAA0020, Qdpr, Sox10, Igf2, Rps24, Btg1, Glo1, Zfp423, Kcnj16, Aspa, Cabp7, Irag1, Izumo3, Selenop, Ca2, Cenpq, Mtrr, Fam76b, Adipor2, Cyp27a1, Slc6a4, Fgf20, SERPINB1, Clic6,
Ltbp3, Igsf10, Ccdc137, Yars1, Lhx5, Adamts2, Tmem219, Amy2b, Nr1h3, Slc6a3, Mbp, Slc6a9, Slc38a1, Sema6d, Lmo2, Hmgcs2, Pcsk6, Mfsd6l, Padi6, Map2k6, Cep70, Ebf3, Kcnj13, Lgals8, Galr1,
Entpd6, Rab30, Calb2, Fstl1, Gabrq, Wdr18, Pmp22, Col5a2, Atf3, Alkbh3, Glul, Atp13a4, Elovl5, Grap2, Adi1, Dppa4, Dlk1, Slc13a3, Trpm3, Aif1l, Emg1, Apeh, Entrep1, Fbxo5, Vsx2,
Cdk20, Gfap, Ints9, Tmem63a, Necab2, Mylk, Rcl1, Rbpms2, Chpt1, Ccdc78, Kif5b, Gjc3, Nek2, Fzd8, Gphn, A2m, Rfk, Mog, Cxcl10, Ndufaf1, Cysltr1, Peli2, Ampd3, Fgfr1, Dcn,
Slc36a4, Daam2, Impg1, Ndrg1, Rec8, Eno4, Oprm1, Optn, Pnck, Pigp, Itgb1bp1, Plcd1, Art4, Clptm1l, Bcan, Atp5pf, Parvg, Tanc1, Ak8, Hepacam, Aspn, Sdc2, Nfyc, Hopx, Csrp1,
Vwa1, G3bp1, Carhsp1, Naga, Arrdc3, Osbpl9, Slc4a2, Mageh1, Zfp263, Stat3, Nr4a2, Nr2e3, Sema4g, Aktip, Ldlr, Gpc4, Cachd1, Galnt1, Gltp, Gkap1, Dbi, Cmtm5, Slc29a1, Tmprss11d, Slc18a2,
Plcd4, Nek5, Slc8a3, Zbtb20, Sass6, Col6a6, Prr5l, Slc38a4, Pou2af1, Ampd2, Krt25, Syt10, Fbln1, Lrrc42, Degs2, Zdhhc20, Cpt1a, Rcbtb2, Endod1, Npr1, Tmem176a, Fgfr2, Esyt1, Hc, Gja1,
Sft2d2, Tbc1d4, Gfra1, S100a16, Higd1a, Cstb, Hand1, Slc18a1, Wscd1, Tacr3, Mgp, Asgr1, Nts, Stk32a, Slc6a11, Dpm3, Tulp4, Copb2, Aqp4, Ttyh2, Lamb2, Ciao1, Cp, Pacs2, Pla2g7,
Ehd2, Itih3, Macrod1, Mettl21a, Abhd4, Ptgds, Cdkn2d, Orc3, Gjb6, F3, Slc41a3, Cul7, Abat, Fnta, Efemp2, Ecel1, Nipsnap3a, ACSM2A, Il17rb, Rgs1, Ece2, Col9a1, Slc17a6, Bcs1l, Ets1,
Snx22, Rab3il1, Gdpd2, Serpinh1, Smtn, Cyp26b1, Tmub1, Blmh, Mag, Eml6, Jam2, Rsu1, Atp11c, Rhog, Rxrb, Qki, Zfp521, Adcy4, St8sia4, Magel2, Arhgef10, Slc4a4, Amigo2, Baiap3, Slc5a3
